Organism: Danio rerio
Source: FishEnrichr library GO Biological Process 2018
Set type: genes annotated to a Gene Ontology biological process

Genes (42):
inhbaa, bmp6, LOC100329520, tgfb1b, gdf11, inhbab, gdf6b, tgfb3, bmp8a, inha, gdf9, tgfb2, gdf10a, bmp10, bmp4, spaw, lft2, mstna, gdf10b, mstnb, bmp5, ndr1, tgfb5, LOC100332902, gdf7,
bmp3, gdf5, bmp2b, bmp7b, LOC101885590, gdf3, tgfb1a, lft1, gdf2, ndr2, bmp15, bmp16, gdf6a, admp, inhbb, bmp7a, bmp2a

Set: positive regulation of pathway-restricted SMAD protein phosphorylation (GO:0010862)
